Organism: Mus musculus
Source: TFLink, small- and large-scale evidence (part 2 of 2)

Targets, continued:
Mastl, Baz2a, Arid1b, Gatd1, Tubb4b, Ing1, Zdhhc24, Npepps, Mrpl19, Chmp7, Ctdspl2, Cdk2, Hdac7, Flt3l, Ctc1, Rock1, Ppfia3, Ogfrl1, Abat, Tmem175, Adam10, Usf2, Cdc27, Faf2, Bank1,
Zhx2, Helz, Ehmt1, Guf1, Dmac2l, Soat1, Hsdl1, Tsen54, Eif4e, Plekha7, Bap1, Gm20521, Pth1r, Pfkfb4, Snx15, Kdm5a, Tpt1, Purg, Cers1, Cmtm4, Rad23b, Plekho2, Shank3, Cnnm4, Acsl4,
Elovl5, Camk2n2, Tmem221, Ripor1, Dmac2, Ccdc88a, Sult2b1, Slc30a4, Klhl15, Pprc1, Mtfmt, Dolk, Ccdc124, Twf2, Jpt1, Npdc1, Rhot2, Tnpo1, Gpha2, Xrcc3, Mib2, Dnph1, Rabif, Bzw1, Bivm,
Nup54, Cox10, Sema6b, Adpgk, Mtrex, Kpnb1, Map4, Elk3, Slc34a3, Tlnrd1, Dcbld2, Il16, Spin1, Alg13, Dnm1, Cdc42ep4, Cnot8, Smpd1, Smndc1, B3gnt3, Cmtr1, Calm2, Rif1, Dclk2, Zfp382,
Rsbn1l, Ccdc117, Mtf2, Rprd1a, Rbm4b, Nrtn, Olfm1, Epb41l2, Setd3, Atg5, Rrp7a, Ndfip1, Thap4, Eci1, Zbp1, Mcm6, Arhgap1, Letm2, Arpc2, Amz2, Matr3, Ahsa2, Setd5, Mipep, Rbks,
Paqr9, Stk40, Slc39a4, Itgb1, Rgs12, Tox4, Foxo1, AU040320, Atp1a1, Btg2, Ulk3, Rnasel, Ndufa1, Tm9sf2, Aasdhppt, Gabpb2, Nme1, Gm10642, Cep131, Noc4l, Il6ra, Cmpk1, Paip1, Setx, Pold3,
Acsf2, Vav1, Unc93b1, Psme4, Rap2a, Ero1b, Syvn1, Rpf1, Arhgef10l, Tbkbp1, Rnf168, Ptgir, Dusp2, Cnih4, Sucla2, Prkacb, Hemk1, Rbm14, Tbcel, Slc37a1, Serbp1, Kat2a, Kcnh3, Ube2q1, Smad6,
Ywhae, Taf10, Rptor, Ern1, Hnrnpa2b1, Slc16a6, Ctps2, Mtmr6, Midn, Sh3bgrl3, Psd3, Sbf1, Trdmt1, Exoc2, Pard3, Kntc1, Pik3r3, Frat2, Rnf220, Zfp438, Arl4c, Gna15, Zc2hc1a, Trim46, Donson,
Myl6, Haus3, Btbd7, Stard4, Banf1, Tbpl1, Rit1, Ift57, Klhl21, Cflar, Gpc4, Ppfibp2, Trim59, Slc37a3, Klf7, Erlin2, Snapc2, Kdm4b, Ndufs2, Fbxo32, Ggn, Mtmr10, Map4k1, Nol7, Zc3hav1,
Fam193b, Abcd1, Mrpl20, Gfod1, Bsnd, Eif4ebp1, Zfp580, Mettl25, Loxl4, Tmcc3, Zpr1, Rab6a, Tex2, Usp24, Diaph1, Urod, Ogdhl, Hcfc2, Fam169b, Zbtb18, Hebp1, Rad21, 4930553M12Rik, Nab1, Tmem179b,
Creld2, Adamts10, Pitrm1, Tob2, Ugdh, Polr2a, Id3, Them4, Rbm38, Tnni2, Slc25a39, Dnajc2, Unc119, Cstf3, Pik3c2b, Cldn4, Dus3l, Ddx42, Slc25a45, Gys1, Csrp1, Trafd1, Mob3b, Zfp524, Ccdc88b,
Ltbp4, Kdsr, Uqcc6, Chpt1, Spns2, Ppfia4, Pou2f1, Dcaf15, Rbm10, Pcbp1, Ermp1, Ssbp2, Brca1, Efemp2, Tcf3, Srcap, Ccdc171, Pogz, Slc41a3, Zfp397, Brms1, Tppp, Mlst8, Arl16, Dapp1,
Mettl6, Fetub, Hspb9, Ppp1cb, Mtf1, Mfn1, Lrrc1, Asf1a, Xndc1, Ifrd2, Golm2, Nceh1, Set, Prkn, Actr1b, Zmym6, Fzd5, Odr4, Glod4, Khnyn, Pop5, 1110004F10Rik, Rabggta, Fmc1, Prrc2c,
Rpgrip1, Wdr76, Zfp850, Abca17, Arrb1, Mapk6, Npcd, Tdp2, Pinx1, Ubc, Gde1, Dis3l2, Anapc10, Ap1s1, Sez6l2, Pak1ip1, Acvr1b, Stkld1, Hnrnpr, Trim34a, Kif20b, Tm2d3, Por, Tfip11, Dock8,
Rev3l, Gtpbp2, Kpna2, Bcl7c, Amdhd1, Uba6, Pgap1, Kifc3, Tmem203, Ebf4, Bod1l, Apba1, Sec14l5, Asrgl1, Mmaa, Smim3, C2cd5, Tnfaip2, Pip4k2b, LTO1, Klf4, Slc5a6, Ttc7, Gpr162, Snx3,
Nrg4, Mob4, Snf8, Mitf, Il4, Cfap54, Tmcc2, Cdca3, Edc4, Wwp1, Ctbp2, Ccno, Malt1, Tiparp, Lrrc28, Zscan2, Enpp4, Haus7, Nfyc, Ralgps1, Ube2e1, Dnajc17, Tpm1, Pikfyve, Pdpk1,
Heatr5a, Kdg4, Ilk, Mrpl1, Rogdi, Cpped1, Pdxp, Myef2, Snrpd3, B4galt5, Mypop, Art4, Uqcrb, St3gal3, Ncbp2, Atg16l2, Alkbh6, Lamtor1, Smim1, Ppm1a, Tmem86b, Ythdf2, Eif3m, Pglyrp2, Sppl3,
Clba1, Ccdc12, Elf2, Gtf2ird1, Timm50, Zfp846, Ppp2cb, Rsf1, Spcs1, Rcor2, Acbd4, Yrdc, Nt5dc3, Zdhhc12, Trip10, Abca2, Prkaca, Agpat3, Nup35, Faf1, Osm, Cdc25b, Derpc, Tmem168, Asb7,
Tsc22d4, Fam91a1, Aars2, Vps13d, Pick1, Pnrc1, Elf3, Bcar1, Srsf4, Psd4, Rab26, Xrn1, Spc24, Rnd2, Trnau1ap, Nras, Polr3g, Caprin2, Ss18l1, Mbnl1, Surf6, Arnt, Kmt5b, Stx16, Mageb3,
Arpp19, Hip1r, Socs2, Plekha8, Stradb, Gramd1a, Mpst, 1810062G17Rik, Atp11a, Epb41l1, Timm44, Mrpl45, Tmem176a, Vrk3, Maml3, Ppp1r14a, Celf5, Srsf7, Zfp24, Fubp3, N4bp3, Dnah17, Cst3, Yjefn3, Gas2l1,
Cbfb, Nr1d2, Dnajb2, Rgmb, Arhgap10, Itpk1, Ppif, Ell3, Git1, Nbr1, E2f8, Baz1b, Klf5, Nedd1, Klhl2, Mtres1, Nsmce2, Anks3, Glipr1, Micu2, Map1lc3b, Gfpt1, Ankrd16, Cers4, Pex12,
Unc13a, Tmigd3, Hmgn5, Papolg, Rab43, Tmem82, Treml2, Ccdc71l, Gm527, Dusp5, Rab18, Ccdc59, Tmem220, Ubxn2b, Ccdc9, Klhl17, Nup205, Ccnb1, Larp1b, Lefty1, Rhbdd3, Zfp668, Rsrc2, Galc, Tln1,
Marchf9, Ist1, Ppp1r7, Dnmt3a, Cnnm3, Hic2, Atraid, Asb1, Zfp692, Trim65, Pgk1, Mtarc2, Kdm4a, Tlr4, Gmfg, Gmeb1, Srsf5, Fkbp1b, Cenpa, Ntaq1, Clip1, Col6a2, Leng8, Icmt, Sod1,
Pi4ka, Ankib1, Tvp23b, Trib1, Odf2l, Nf1, Rab22a, Lpar2, Maskbp3, Mknk2, Acot8, Ankrd17, Pjvk, Pfkm, Btbd2, Ankrd33b, Ebi3, Rcn1, Atr, Maco1, Comtd1, Malsu1, Usp35, Shf, Tsc22d1,
Slc25a4, Hexim1, Pacsin2, Rem2, Tnfaip3, Eif2d, Fam120b, Ppp1cc, Mplkip, Tut4, Skil, Osbpl3, Selenbp1, Lin54, Get4, Urb2, Slc25a36, Tcaim, Faap24, Arl3, C1qtnf6, Kcnh6, Pals1, Serpinb6a, Ccdc82,
Gapvd1, Wdr6, Gm49486, Vps11, Egln2, Fgfbp3, Ralgds, Slf2, Chmp5, Agk, Fbxw4, Zfp13, Marf1, Spindoc, Ubxn11, Zfp335, Sumo3, Itgav, Insl6, Zmym3, Naa30, Gpx1, Nars1, Rab5b, Jak1,
Rrp8, Rtf2, Camk1d, Fchsd2, Mpzl1, Muc1, Spata6, Epor, Pgap3, Inf2, Ube2n, Pnpla8, Isg20l2, Dnmt1, Ift20, Fam199x, Cfl1, Coro1a, Bmp8a, Cox18, Fasn, Dctn2, Slain1, Pdp1, Rnf114,
Frs2, Yae1d1, Cpeb4, Eif4a1, Syp, Golga3, Dnajb1, Agfg1, Zfp7, Tlcd2, Tha1, Zfp740, Nudt4, Ccdc61, Ctdp1, Myo1g, Tbc1d14, Grb2, Cyc1, Tinf2, Pdrg1, Rrad, Zfp592, Mrpl55, Rhbdd2,
Capn5, Ppp6r3, Cpsf6, Mtdh, Jakmip2, Adcy9, Brpf1, Cisd2, Zfp408, Cox8a, Ncoa5, Cdkn2a, Ints14, Enho, Tor1aip2, Inpp4a, Lyl1, Hspa14, Sh3bp1, Wdfy1, Ap1s2, Mettl23, Iffo2, Rab5c, Igfbp4,
Serf2, Bbof1, Smarcd2, Sik3, Rpia, Smpd3, Siva1, Fyttd1, Dennd4a, Sap30, Tecpr2, Noxa1, Trim28, Tbc1d1, Trmt10a, Polm, Lage3, Srpra, Mrpl2, Nyap1, Rap1a, Ccdc73, Plppr2, Atic, Cox14,
Ly86, Hagh, Serpinf1, Ing2, Txnl1, Ppp1r9b, Ptov1, Lgals8, Pomp, Pxylp1, Lurap1, Celf1, Slc29a3, Tmem198, Tyro3, Ndrg3, Slc19a1, Helb, Gphn, Wwc2, Nav1, Rnaseh2a, Vps37d, Ddt, Gpr132,
Bbs7, Gnat2, Cnot6l, Trnt1, Scaf1, Klhl36, Klf13, Dbndd2, Sec24c, Asb15, Itgb2, Fastk, Fdxacb1, Vamp1, Zdhhc7, Zbtb9, Iqsec1, Zfp467, Adss1, Arid4b, Ywhaq, Egf, Ppp4r4, Tmem101, Tnrc6c,
Hibch, Sec24a, Ralb, Ccdc127, Cc2d1b, Lztfl1, Rbmx, Rb1cc1, Sdhaf3, Tmem242, Cul5, Foxj3, Nos1ap, Sf3a1, Slc35b3, Cops2, Acot9, Uqcc5, Mvb12a, Nif3l1, Usp2, Pdxk, Limd2, Gse1, Cxxc5,
Dcaf8, Exoc3l, Smyd4, Zrsr2, Thap2, Ift46, Rnaseh2b, Ptbp3, Alpl, Inppl1, Rabgef1, Nup107, Rex1bd, Sptan1, Swi5, Clcn5, Cercam, Gtf2i, Pex3, Atp6v1d, Ppig, Vwf, Mpp3, Ric1, Nucb1,
Mrpl14, Stxbp3, Trappc13, Triobp, Cdk8, Mesd, Ddx19b, Dnajc8, Morn2, Slc8b1, Pknox1, Clip2, Cfap53, Thumpd3, Hax1, Epb41l4b, Epo, Cdc42bpg, Aldh9a1, Ppm1j, Xab2, Mef2c, Zfyve19, Ccser2, Tmem45a,
Pan2, Spon2, Got1, Zfp597, Rbm43, Itga3, Stk10, Pcmtd2, Ubap2l, Tshz1, Sqor, Nfx1, Mfap1b, Hectd3, Rpp14, Atl2, Polr1d, Ndufs8, Chpf, Sf1, Fbxo45, Znrf3, Tmem123, Cript, Irs2,
Mepce, Niban3, Rnf121, Rnf139, Ptpre, Fbxo24, Lta4h, Nono, Lrrc8d, Efhd2, Wdr83, Kremen2, Pbld2, Pou2af1, Usf3, Eif2s1, Exoc5, Itprid2, Fam110a, Oser1, Syn3, Rft1, Zfp239, Ccdc17, Chrnb2,
Irak2, Wwox, Pfkfb3, Serinc4, Ints9, Mosmo, Map3k15, Aph1a, Txndc9, Nxt2, Xntrpc, Fzd4, Rab11fip3, Isca1, Spire2, Dgkg, Abhd8, Itm2b, Thoc7, Hps6, Gmcl1, Flot2, Zfhx2, Stx6, Kctd13,
Ndufs6, Gsto1, Slc35f6, Helz2, Hexim2, Ube2w, Aebp2, Pithd1, Virma, Rapgef3, Ptpn1, Zmym4, Grn, Eef1d, Grcc10, Btnl10, Inpp5a, Ehbp1, Kdelr1, Cdkn2d, Upf3a, Snn, Lsm3, Ubr3, Phldb1,
Syt11, Eda, Klhl20, Fbxo21, Slc25a42, Pfkfb2, Strn4, Atxn7l3, Fam241a, Myc, Mrfap1, Crbn, Slc41a1, Scd1, Tmem63b, Kctd21, Rnf212, Sh2d6, Avpi1, Mettl9, Esd, A630001G21Rik, Asnsd1, Cbx5, Gng7,
Atp1b3, Nudt16l1, Kansl1, Farp1, Pdk1, Nadk, Large2, Gstz1, Fancb, Cmas, Ylpm1, Phlda2, Slc25a29, Mkln1, Hipk2, Ubxn6, Gstm7, Gdi2, Nol9, Timcc, Fbxw5, Exoc8, Cox4i1, Bahd1, Zfp839,
Ube2b, Camkmt, Kmt2b, Usp5, Kdm4c, Trp53rka, Sptb, Nup133, Agrn, Glo1, Fam171a2, Tent5a, Acad12, Cic, Lsm14b, Drc4, Dcaf6, Mmp9, Tmem19, Atg4d, Kifc2, Inava, Acaa2, Atp11c, Asap1,
Tent4a, Mrnip, Irf2bp2, Mmgt2, Spice1, Slc25a51, Aqp11, Polr3b, Cks2, Zfp760, Gask1b, Tbata, Arhgap21, Zfp653, Ica1, Dhdds, Cpsf7, Stx4a, Man2a2, Cfap36, Naf1, Borcs6, Etv6, Pafah1b1, Ing3,
Pgm2l1, Zc3h18, Rab2b, Dcun1d3, Washc5, Hspbp1, Mcoln1, Lyrm4, Impdh1, Tyw3, Dusp1, Nadk2, Lpcat3, Xpo1, Vcan, Haus6, Shisa5, Pawr, Cul4a, Zswim6, Ush1g, Hdac11, Nfe2l1, Mob2, Tmem120b,
Plekha6, Hjurp, Calcoco1, Elmo2, Socs3, Acbd5, Sec14l1, Mnd1, Prr14l, Polr2k, Unkl, Fcho1, Tsfm, Cpq, Cyb5a, Dnpep, Abitram, Cimap1b, Hmg20a, Banp, Mrpl10, Atpaf1, Acad8, Vegfa, Inpp5b,
Kidins220, Csnk1d, Xpnpep1, Ampd2, Dnai1, Yy1, Ppie, Ndufaf1, Srr, 3830403N18Rik, Nek9, Spag9, Cux2, Prelid2, Krtcap2, Phf7, Fktn, Syn1, Rmnd5a, Psmc6, Spry1, Blmh, Dipk1a, Dmtn, Mecr,
Trp53i11, Zmpste24, Smim14, Zfp280b, Ldlrap1, Zdhhc18, Gm43552, Mex3a, Zhx3, Zfp729b, Wdr53, Myo9b, Fam117b, Zbtb42, Mthfd1l, Med14, Mettl13, Mis18bp1, Cbln3, Slc4a2, Sf3a3, Zfp384, Ticam1, Zfand1, Prdm4,
Bptf, Prkar2b, BC025920, Rab14, Lrp5, Kif2a, Lmtk3, Cwc25, Timm8a1, Med6, Gskip, Slx4ip, Tuba4a, Ankrd46, Zfp275, Trappc8, Josd2, Prkaa1, Rhot1, Zfp407, Rassf5, Trmu, Vcl, A730061H03Rik, Pamr1,
Ccm2, Kifc5b, Atxn7l2, Zbtb7b, Plekha2, Xrcc4, Agpat2, Sertad2, Gng8, Zcwpw1, Cdkn2b, Il12rb1, Chordc1, Zfp36l1, Hmgb1, Lats1, Zbtb45, Gimap5, Pias3, Polr3gl, Lrrc57, Tsr1, Rpl15, Tmem70, Klhl11,
Cachd1, Tnfrsf13c, Bcl3, C8g, Etv3, Btrc, H2az1, Secisbp2l, Zfp691, Rpl27, Mok, Anp32b, Afmid, Dcaf5, Ankrd24, Tceal9, Cox7a2, Hsf4, Fkbp1a, Prdm11, Hibadh, Tbl3, Pik3r1, Ccnd2, Aqp1,
Ncf1, Rufy3, Usp3, Tatdn3, Rnpep, Rnft1, Suox, Sdha, Zfp946, Pld3, Atf5, Nqo1, Slc40a1, Ywhag, Bag1, Wasf1, Bcs1l, Srsf10, Lyrm1, Elovl7, Nup153, Sh3rf1, Tlk2, B3galnt2, Rfx7,
Zfp260, Rtcb, Ercc1, Tufm, Inafm2, Vangl1, Atg12, Selenoo, Fam89b, Ppm1g, Ppp2r2d, Hint3, Erbin, Capn7, Vpreb1a, Nip7, Kiz, Ano6, Ube2j2, Rpl37, Arl15, Ccr10, Birc2, Snap29, Tmem116,
Casp3, Gatad2a, Riok2, Arfgap1, Suv39h2, Klf3, Rps6kc1, Mycbp2, Eml2, Relb, Poln, Gan, Brd3, Atp8b2, Selenoh, Ppp1r12c, Slc9a7, Usp46, Rnf44, Pmepa1, Pik3cg, Eml3, Msrb1, Ptbp1, Lrba,
N4bp2, Wasl, Usp6nl, Piezo1, Yme1l1, Ankrd12, Dek, Usp19, Edrf1, Zeb2, Pcsk7, Nipsnap2, Sdf4, Ciao1, Il2rg, Ablim3, Mtx1, Kctd15, Bola3, Pdgfrb, Btaf1, Drc8, Hhat, Ccnt1, Stx12,
Phgdh, Tirap, Sphk1, Dmwd, Ptpn6, Bcl2, Vps26a, Ikzf2, Atp6v0c, Taok1, Senp3, Endou, Actn1, Ap1m1, Trib3, Bin3, Igf2bp3, Pask, Tmem135, Efl1, Abi2, Plcg1, Trp53inp1, Slc17a5, Pptc7,
Kat8, Ano8, Aprt, Rps27l, Smox, Prkcd, Rufy2, Man1c1, Iqcb1, Cfap46, Gps1, Tab1, Mettl15, Slc35g1, Rab3gap2, Eef1akmt1, Trim14, Tut7, Cmtr2, Pacs1, Wbp1l, Tpd52l2, Cdk5r1, Stx5a, Klc1,
Syngr1, Gm20708, Atxn2l, Mst1r, Nsfl1c, Plvap, Zbtb10, Zcchc7, Cep120, Lclat1, Xpnpep2, Ap5m1, Rcsd1, Adprh, Wdr75, L2hgdh, Mef2a, Ankrd13c, Gnaz, Fads2, Usp14, Bag5, Twsg1, Eif5b, Limk2,
Tbc1d24, Uso1, Hsd17b4, Acot7, Arl14ep, Gm20479, Dhx57, Elob, Ccnt2, Gm9958, Il1r1, 1700001O22Rik, Tcp11l2, R3hdm2, Abce1, Zmynd8, Epn2, Slc39a14, Msl2, Dtwd1, Madd, Atp9b, Gatad1, Tada3, Lcmt2,
Ovca2, Kdm4d, Pde4a, Mapk1ip1l, Ogg1, Skap2, Pitpnc1, Rbpj, C3ar1, Dcaf10, Akt1, Vps9d1, Cnot4, Ndufb5, Nkiras1, Hacl2, Ankrd50, Slc9a6, Sptssa, Tulp3, Plekhf2, Uba52, Tent2, Klc4, Tars2,
Map3k6, Coa7, Rbpms, Txndc17, Gdf1, Gm29427, Fbh1, Thrap3, Usp16, Gtf3c6, Gtf2a2, Ap1s3, Nbeal2, Gpr19, Zfat, Rbm3, Ints4, Ctxn1, Lgals1, Slc1a4, Carmil3, Tbcd, Tmem50b, H4c1, Ncdn,
Atg13, Nfia, Prpf40b, Morf4l1, Nek8, G6pc3, Drc12, Tfam, Frmd6, Mmp14, Mpzl2, Nudt18, Rita1, Cdyl, Ppm1b, Icam1, Dhx35, Itsn2, Ldha, Rad51d, Nopchap1, Sp1, Stxbp5l, Wif1, Pkig,
Mast2, Ikbke, Fhl4, Mgat4b, Lmbrd1, Nenf, Kmt5a, Mien1, Pbx4, Ptpn2, Ctdsp1, Gm9978, St3gal2, Tmem205, Rasa1, Ctnnd1, Zfp12, B3gnt9, Chac2, Carm1, Rpsa, Tmco6, Rhoq, Pank1, Ltbr,
Pfdn2, Klhl28, Ptpa, Zfp664, Vmp1, Mrps31, Ccdc141, Ndst2, Slc35e3, Lasp1, Spaca6, Eed, Pkd1, Sik1, Cul7, Khsrp, Mgat1, Ell2, Unc13d, Tbc1d9b, Mier1, Zbed6, Larp4b, Pheta2, Ap4e1,
Zbtb49, Sh2b3, Bod1, Frrs1, Pkdcc, Supt16, Tigd3, Fam53c, Smarcc2, Git2, Mllt3, Pus10, Mknk1, Gaa, Ralgps2, Cntnap5c, Mapre1, Serpine2, Synj2, Idh1, Ccnl2, Paics, Nme3, Coil, Il27ra,
Sars1, Igsf9, C1rl, Psen1, Slc1a2, Bola1, Cdc42, Pigf, Hps4, Trmt11, Acsf3, Srebf1, Mapkapk2, Ubn1, Cdc14a, Adar, Nr4a2, Ntn3, AA474408, Maff, Csnk1g1, Kif16b, Ctsc, Adam15, Sirt6,
Siral2, Ctf1, Hmbs, Arl4d, Homer3, Urgcp, Nhej1, Ppargc1b, Tsr3, Phf19, Gnai2, Mex3c, Tmem98, Pbld1, Ptcd2, Hint2, Btn1a1, Traf4, Chrm5, Tyrobp, Trp53i13, Cyhr1, Rtel1, Tspan32, Nr2c2,
Bloc1s6, Arhgap15, Atpaf2, Myo1d, Sin3a, Wdr11, Klf16, Fip1l1, Myo9a, Adora2a, Gtf2h1, Gda, Arid2, Dusp16, Ube4a, Ddx51, Krr1, Smim13, Zfp687, Vps25, St3gal5, Glipr2, Kif9, Mcm3ap, Rab4b,
Lcp2, Ficd, Rpgrip1l, Rab40c, Proca1, Ahsa1, Gata1, Cep57l1, Hcls1, Mon1a, Pld4, Hes1, Mysm1, Abhd17b, Prdm1, Med13, Bbx, Dock7, Ccnl1, Sugct, Slc12a5, Cyba, Tcf4, Ccny, Foxk1,
Lnpep, Susd3, Pradc1, C2cd2l, Gne, Slc35a3, Kmt2d, Zer1, Chsy1, Pgam1, Klhdc8b, Phlpp1, Abhd14b, Dnajb12, Arhgap24, Wnt16, Bmp1, Btbd8, Slc25a25, Sp2, Cpox, Catsperd, Mllt10, Anpep, Atp6v1a,
Ccng2, Wdr70, Cdip1, Xrn2, Emid1, Arhgap33, Irf1, Itpkc, Ip6k3, Fam8a1, Tpr, Inka1, Mid1ip1, Adgrl1, Uvrag, Ankrd9, Ndufaf3, Bicd2, Xpc, Pum2, Prex1, Gli2, Tamalin, Dab2ip, Pea15a,
Tor1aip1, Ntng2, Camta1, Pdgfra, Plekhf1, Naa60, Tmem198b, Cdc34, Nectin1, Hnrnpul2, Megf9, Ubash3b, Triap1, Clu, Arpc4, Tomm40l, Med13l, Ecd, Patz1, Mtss2, Wdr12, Eef1g, Tsc1, Aspscr1, Junb,
Tgif1, Lactb, Ikzf5, Tigd5, Rtn4rl1, Lrp6, Kdm2b, Castor2, Wipi1, Nme6, Inhca, Caskin2, Herpud2, Camk2a, Fbxo36, Eif2ak4, Ubac1, Sgms1, Rpl38, Dcun1d4, Tmtc4, Mrpl58, Rp2, Uhrf2, Gstt2,
Tent5b, Ccr7, Zfp39, Wdr45, Tmc8, Far1, Arid3b, Dnajc21, Brdt, Dnal4, Snx17, Apbb1, Vezt, Psmd8, Top1mt, Stk25, Pkm, Sp3, Cap2, Romo1, B4galnt1, Abhd17a, Tpp1, Fam114a2, Pltp,
Hnrnpa1, Dot1l, Abtb1, Zfp639, Nde1, Ppp2ca, Pfn2, 4833439L19Rik, Neurog3, Trmt1l, Trip12, Hspa4, Qsox2, Tmbim4, Tcof1, Ccnk, Slc20a2, Rrbp1, Tlcd1, Slc30a6, Plec, Fam149b, Nol12, Dcaf17, St7,
Ndufaf4, Wwtr1, Zfc3h1, Psip1, Zfp655, Syne3, Fundc1, Knstrn, Eloa, Ssc4d, Cdk10, Ten1, Pheta1, Kcnj10, Gadd45g, Prcp, Mlycd, Tnfrsf13b, Slc25a53, Nlrp10, Gm20695, Sgpl1, Maml1, Pja1, Togaram2,
Cd52, Cntn2, Prrg2, Caprin1, Spcs3, Alkbh4, Tcf12, Cep63, Slc16a1, Rpl6, Rffl, Zfp652, Mxra8, Hycc1, Rasgrp4, Lin37, Ddx50, Eif2s3x, Cacnb1, Acly, Golgb1, Lamc1, Trpm5, Gm27021, Syngr2,
Bcap31, Galnt10, Ccdc112, Decr1, Elf1, Txndc15, Mbip, Cyren, Txndc12, Cuedc2, Arfrp1, Tns1, Cox15, Pcsk4, Hoxd3, Ppp1r36dn, Serpini1, Rara, Aggf1, Irf2, Osbpl7, Serinc3, Foxd2, Stxbp1, Spns3,
Tmem237, Tfap4, Lztr1, Ttn, Pik3r5, Ran, Gstcd, Cyb5d2, Dennd6b, Mbp, Tnik, Gipc1, Cd79b, Nop9, Armc7, Pts, Sgsm2, Dyrk4, Extl3, Ptgr1, Prep, Dedd, Gtf3a, Daglb, 4930519P11Rik,
Arfip1, Vps8, Hps1, Hcn3, Haus2, Zfp54, Timmdc1, Specc1, Acer3, Srpk2, Arfgef1, Hsd17b10, Nin, Zfp771, Esco2, Vamp4, Zc3h7a, Pgghg, Purb, Nme4, Nhlrc3, Ift81, Slc33a1, Mars2, Rpl23,
Ifnar1, Retsat, Ndufb9, Trim44, Ptpn11, Rsph9, Klf11, Gpt2, Ttc3, Ift74, Msn, Tnip1, Susd2, Pofut1, Ndufb7, Bend5, Yif1a, Acbd3, Angel2, Mbtd1, Stbd1, Agl, Ipo9, Hp1bp3, Ndufa13,
Cirbp, Wapl, Dap, Elk4, Gng5, Safb, Gins1, Sdad1, Rsl1d1, Mpnd, H1f2, Parp14, Mdp1, Mtmr14, Cops3, Lat2, Adgrv1, Rlbp1, Rom1, Suz12, Kif21b, Galt, Aimp1, Mlec, Aatk,
Snx1, Relt, Gch1, Prrg1, Nfam1, Rhebl1, Ppp1r8, Slc26a6, Hey2, Tcta, Srcin1, Grhl1, Tesk2, Trip13, Nfat5, Epb41, Lonp2, Chst11, Plgrkt, Gpr155, Slc52a3, Kcmf1, Crebl2, Lman1, Ptms,
Entrep3, Phb1, Dmpk, Smarcc1, S100a14, Gatb, Cilk1, Ngrn, Tanc2, Cdc50a, Zfp593, Ube2l3, Tesk1, Snx6, Dnaja1, Reps2, Irf6, Golga2, Shld1, Gtf2e2, Batf2, Smim7, Zc3h6, Poldip3, Psd,
Yipf5, Gm28036, Mtmr3, Myb, Cbl, Pax9, Zfp865, Zfp142, Ankk1, Trpm4, Lgmn, Utp18, Wdr43, Ptpn21, Zfp574, Hspa2, Hspd1, Svil, Suds3, Bmpr1a, Sema6c, Psap, Hic1, Tpcn1, Rubcn,
Ciz1, Cog5, Eml6, Sbf2, Becn1, Smurf1, Ints6, Iffo1, Xk, Cdh23, Uros, Zkscan3, B230217C12Rik, Micu1, Ndor1, Szrd1, Pigq, Hacd2, Elp4, Fam117a, Zfyve21, Msrb2, Pdlim2, Macroh2a1, Arap1,
Bub1b, Phf5a, Taf5, Gpbp1, Cmip, Insr, Gem, Mrps33, Terf2, Rab5if, Phlda3, Cab39, Taz, Eef1akmt4, Rnf138, Tmem127, Bnip3, Hyi, Klhdc3, Sbk2, Ndufs5, Tnip2, Lrch3, Nod2, Tmx2,
Dok2, Vps37b, Trrap, Ubr4, Gypc, Ago2, Fbxl3, Pcid2, Ormdl3, Ric8b, Elovl6, Rnf216, Map4k3, Dyrk2, Depdc5, Mrpl41, Rnf26, Rev1, Fzr1, Ggt1, Rbms2, Adam9, Atp7b, Pgm2, Ppp3cb,
Srrm2, Repin1, Sdc4, Picalm, 2410002F23Rik, Dnaaf5, Chd6, Slc18a2, Cfap20, Cyp2w1, Cebpb, Exd2, Usp34, Ccdc85c, S100a6, Hsp90b1, Thap11, Tbx15, Xiap, Shmt1, Pdss2, Pan3, Nop16, Ccnh, Dennd1a,
Zbtb25, Crtc2, Selenof, Zfp91, Mgat5, Adgre5, Ipo4, Abca3, Tnrc6a, Pigv, Llgl2, Tbk1, Tbc1d10b, Drc3, Itpka, Gtpbp6, Myl6b, Adck5, Gatc, Lsm11, Cdk5, Rps15a, Cpt2, Phf21a, Cpne1,
Map3k3, Scyl3, Hexa, Iba57, Ndufc1, Aftph, Zfp236, Foxa3, Phc3, Rbm27, Mcf2l, Ribc1, Abraxas2, Mtbp, Nabp2, Nbas, Pigc, Nudt14, Cage1, Agap3, Sv2a, Exoc7, Lysmd3, A330017A19Rik, Actr3,
Rab7, Cbx8, Rps20, Appbp2, Nsl1, Scly, Cdkl3, Dvl3, Crtc1, Fitm2, Camk2d, Pex1, Hivep3, Dipk2a, Atad2b, F2r, Fbxo46, Cbx4, Dhx29, Phip, Epn1, Coa8, Rsph3a, Axin1, Actg1,
Rala, Gnpnat1, Crtc3, Itsn1, Ctu2, Odad3, Cep19, Oprl1, Mfap3, Serp1, Cdv3, Zmym5, Polb, Rbbp7, Atp13a2, Cep41, Cnp, Plin3, Eml5, Dhx38, Gemin7, Aaas, Rell2, Lmo2, P4hb,
Fkbp8, Slc61a1, Ecpas, Eif1b, Tefm, Hsdl2, Sesn2, Slc44a1, Gmfb, Ganab, Hlf, Slc9b2, Taf6l, Mrtfa, Ptgs1, Evi2a, Cblc, Ssh1, Eva1b, Mtss1, Pcbp4, Tstd2, Mutyh, Slc7a1, Fscn1,
Inka2, Glce, Susd6, Utp15, Tmem170b, Plxna1, Usp27x, Ptma, Srebf2, Ccar2, Zfp513, Dus4l, Krcc1, Dcp1b, Nptn, Mapk7, Sntb2, Nedd9, Mkrn2, Top2b, Mmp17, Gna13, Atp13a3, Nfkbie, Dock4,
Hmgn3, Usp4, Lipt1, Ssb, Zfp821, Ncs1, Pex11b, Ccdc50, Tfr2, Lime1, Topbp1, Akt1s1, Tnfaip1, Ift140, Armc6, Mast4, Slc12a4, Tnk2, Ctsb, Chmp2a, Rbm17, Tmem147, Foxc2, Nr2f1, Tm9sf3,
Dennd4b, Ak6, Ccdc116, Pctp, Rufy1, Fxr1, Kif3a, Sprtn, Cttnbp2, Senp7, Ppp1r21, Sec31a, Mfap1a, Aqp9, Cyb561d2, Parp3, Rras, Sox6, Bhlhe41, Gpat4, Cyp4f16, Tmem11, Usp30, Tpst1, Tra2b,
Map4k4, Gm28051, Ptdss2, Kctd1, Mrpl33, Cdkl5, Grap, Lsp1, Magoh, Zfp612, Notch1, Nrip1, Mrpl38, Arl6ip6, Sf3b6, H3-3a, Man1b1, Cnih2, Mdm2, Thap3, Itga2b, Map4k2, Ttc28, Dennd4c, Tiprl,
Tmem25, Acadsb, Fiz1, Ksr1, Polr1b, Pwwp2a, Atxn2, Mov10, Ube2d1, Garre1, Nabp1, Mc1r, Atp5f1b, Ptpn23, Il21r, Nnt, Agbl5, Tbc1d16, Itgb7, Smap2, Kctd5, Hnrnpk, Mlx, Ctbp1, Cul4b,
Pls3, Smdt1, Zzef1, Ywhab, Tbc1d13, Stard9, Cep68, B4galt6, Thap12, Hdac4, Lmo4, Psme3, Pgap2, Acad9, Klhl18, Stau1, Pigp, Armc8, Ccdc88c, Recql5, Auh

Transcription factor: Maz (MYC-associated zinc finger protein (purine-binding transcription factor))
